Phenotype: tRNA aminoacylation
Species: Danio rerio
Database: ZFIN single-gene phenotypes, by affected structure or process
Description: The chemical reactions and pathways by which the various amino acids become bonded to their corresponding tRNAs. The most common route for synthesis of aminoacyl tRNA is by the formation of an ester bond between the 3'-hydroxyl group of the most 3' adenosine of the tRNA and the alpha carboxylic acid group of an amino acid, usually catalyzed by the cognate aminoacyl-tRNA ligase. A given aminoacyl-tRNA ligase aminoacylates all species of an isoaccepting group of tRNA molecules.
Identifier: GO:0043039
Synonyms: aminoacyl-tRNA biosynthesis; aminoacyl-tRNA biosynthetic process; tRNA charging
Parent terms: is a tRNA metabolic process; is a amino acid activation
Child terms with annotated genes: tRNA aminoacylation for protein translation (1)
Aspect: biological process

Genes whose perturbation gives this phenotype (1):
- tars1 (threonyl-tRNA synthetase 1): (decreased occurrence) tars1<rj36/rj36> ZDB-PUB-211027-3

Further genes annotated to more specific terms (1):
gtpbp3
